MP_ABNORMAL_SPERM_PRINCIPAL_PIECE_MORPHOLOGY
Mus musculus, MSigDB 2026.2.Mm, Mammalian Phenotype Ontology

any structural anomaly in the segment of the sperm flagellum where the mitochondrial sheath ends and the outer dense fibers (ODFs) associated with outer axonemal doublets 3 and 8 are replaced by the 2 longitudinal columns of the fibrous sheath (FS) which run the length of the principal piece and are stabilized by circumferential ribs; the principal piece makes up ~2/3 of the length of the sperm flagellum and is defined by the presence of the FS and of only 7 (rather than 9) ODFs which taper and then terminate near the distal end of the principal piece

Exact source: MP:0009836

Members (47):
- Agbl5 (ATP/GTP binding protein-like 5)
- Akap3 (A kinase anchor protein 3)
- Akap4 (A kinase anchor protein 4)
- Arl2bp (ADP-ribosylation factor-like 2 binding protein)
- Bbs7 (Bardet-Biedl syndrome 7)
- Cabyr (calcium binding tyrosine phosphorylation regulated)
- Ccdc159 (coiled-coil domain containing 159)
- Ccdc183 (coiled-coil domain containing 183)
- Ccdc38 (coiled-coil domain containing 38)
- Cep72 (centrosomal protein 72)
- Cfap119 (cilia and flagella associated protein 119)
- Cfap44 (cilia and flagella associated protein 44)
- Cfap47 (cilia and flagella associated protein 47)
- Cfap69 (cilia and flagella associated protein 69)
- Cfap91 (cilia and flagella associated protein 91)
- Ct55 (cancer/testis antigen 55)
- Dnah2 (dynein, axonemal, heavy chain 2)
- Dnah8 (dynein, axonemal, heavy chain 8)
- Dnali1 (dynein, axonemal, light intermediate polypeptide 1)
- Dpy19l2 (dpy-19 like 2)
- Dynlt2b (dynein light chain Tctex-type 2B)
- Eno4 (enolase 4)
- Fbxo24 (F-box protein 24)
- Fsip2 (fibrous sheath-interacting protein 2)
- Gpx4 (glutathione peroxidase 4)
- Irgc (immunity related GTPase cinema)
- Lrrc46 (leucine rich repeat containing 46)
- Lztfl1 (leucine zipper transcription factor-like 1)
- Mns1 (meiosis-specific nuclear structural protein 1)
- Mtmr14 (myotubularin related protein 14)
- Neurl1a (neuralized E3 ubiquitin protein ligase 1A)
- Ppp1cc (protein phosphatase 1 catalytic subunit gamma)
- Qrich2 (glutamine rich 2)
- Rsph6a (radial spoke head 6 homolog A (Chlamydomonas))
- Septin4 (septin 4)
- Spag17 (sperm associated antigen 17)
- Spag4 (sperm associated antigen 4)
- Spag6l (sperm associated antigen 6-like)
- Spef2 (sperm flagellar 2)
- Tekt4 (tektin 4)
- Tex44 (testis expressed 44)
- Tmem232 (transmembrane protein 232)
- Tssk4 (testis-specific serine kinase 4)
- Ttc21a (tetratricopeptide repeat domain 21A)
- Ttc29 (tetratricopeptide repeat domain 29)
- Ttll9 (tubulin tyrosine ligase-like family, member 9)
- Ube2b (ubiquitin-conjugating enzyme E2B)
